microRNA set: synaptic vesicle coating (GO:0016183)
Species: Homo sapiens
Database: miEAA, GO Annotations indirect mature

microRNAs (113):
hsa-miR-1-3p, hsa-miR-1180-5p, hsa-miR-1193, hsa-miR-1197, hsa-miR-1199-5p, hsa-miR-122-5p, hsa-miR-1247-3p, hsa-miR-1250-3p, hsa-miR-128-3p, hsa-miR-140-3p, hsa-miR-153-5p, hsa-miR-16-5p, hsa-miR-181a-5p, hsa-miR-181b-5p, hsa-miR-181c-5p, hsa-miR-181d-5p, hsa-miR-18a-3p, hsa-miR-18a-5p, hsa-miR-18b-5p, hsa-miR-192-3p, hsa-miR-192-5p, hsa-miR-193b-3p, hsa-miR-19a-3p, hsa-miR-19b-3p, hsa-miR-204-3p,
hsa-miR-20a-5p, hsa-miR-215-5p, hsa-miR-216a-3p, hsa-miR-2392, hsa-miR-2467-3p, hsa-miR-25-3p, hsa-miR-26b-5p, hsa-miR-27a-3p, hsa-miR-27b-3p, hsa-miR-30a-5p, hsa-miR-30c-2-3p, hsa-miR-3123, hsa-miR-3135b, hsa-miR-3153, hsa-miR-32-5p, hsa-miR-335-5p, hsa-miR-363-3p, hsa-miR-3652, hsa-miR-3662, hsa-miR-367-3p, hsa-miR-3681-3p, hsa-miR-377-5p, hsa-miR-3945, hsa-miR-425-5p, hsa-miR-4253,
hsa-miR-4257, hsa-miR-4262, hsa-miR-4293, hsa-miR-4302, hsa-miR-4311, hsa-miR-4423-5p, hsa-miR-4430, hsa-miR-4438, hsa-miR-449b-3p, hsa-miR-4537, hsa-miR-454-5p, hsa-miR-455-3p, hsa-miR-4646-5p, hsa-miR-4668-5p, hsa-miR-4701-5p, hsa-miR-4716-5p, hsa-miR-4735-3p, hsa-miR-4747-5p, hsa-miR-4781-3p, hsa-miR-4786-5p, hsa-miR-484, hsa-miR-500a-3p, hsa-miR-500b-3p, hsa-miR-508-5p, hsa-miR-513a-5p,
hsa-miR-5186, hsa-miR-5196-5p, hsa-miR-545-5p, hsa-miR-548m, hsa-miR-552-3p, hsa-miR-5693, hsa-miR-6077, hsa-miR-6086, hsa-miR-615-3p, hsa-miR-635, hsa-miR-6499-3p, hsa-miR-6501-5p, hsa-miR-6512-3p, hsa-miR-6516-5p, hsa-miR-664a-3p, hsa-miR-6720-5p, hsa-miR-6733-5p, hsa-miR-6739-5p, hsa-miR-6751-3p, hsa-miR-6774-5p, hsa-miR-6801-5p, hsa-miR-6807-5p, hsa-miR-6828-5p, hsa-miR-6849-3p, hsa-miR-6862-5p,
hsa-miR-6883-3p, hsa-miR-7114-3p, hsa-miR-7151-3p, hsa-miR-744-3p, hsa-miR-744-5p, hsa-miR-764, hsa-miR-766-3p, hsa-miR-767-5p, hsa-miR-769-5p, hsa-miR-7703, hsa-miR-877-5p, hsa-miR-92a-3p, hsa-miR-92b-3p
